Relations of Homo sapiens COX6B1 in curated interaction databases, through Pathway Commons

COX6B1 interacts with ACOX1 (BioGRID) [PMID 22939629]; AIFM1 (IntAct/BioGRID) [PMID 29568061, 33961781, 34079125]; APOO (BioGRID) [PMID 32877691]; ATP1B1 (BioGRID) [PMID 26344197]; ATP9A (BioGRID) [PMID 33961781]; C1QBP (BioGRID) [PMID 27499296]; CASD1 (BioGRID) [PMID 33961781]; CAV1 (BioGRID) [PMID 33961781]; CCNF (BioGRID) [PMID 33729478]; CHCHD4 (BioGRID) [PMID 27499296, 33961781]; CLPB (BioGRID) [PMID 32877691]; COX14 (IntAct/BioGRID) [PMID 29568061]; COX4I1 (IntAct/BioGRID) [PMID 19688755, 23260140, 29568061, 33961781, 34079125]; COX4I2 (BioGRID) [PMID 33961781]; COX5A (IntAct/BioGRID) [PMID 19688755, 23260140, 26344197]; COX5B (IntAct/BioGRID) [PMID 19688755, 33961781]; COX6A1 (BioGRID) [PMID 27499296, 33961781]; COX6C (IntAct/BioGRID) [PMID 19688755, 23260140, 27499296]; COX7A1 (BioGRID) [PMID 33961781]; COX7A2 (IntAct/BioGRID) [PMID 19688755, 23260140, 27499296, 28514442, 33961781]; COX7A2L (BioGRID) [PMID 27499296]; COX7B (IntAct) [PMID 23260140]; COX7B2 (BioGRID) [PMID 33961781]; COX7C (IntAct/BioGRID) [PMID 19688755, 33961781]; CYB5R3 (BioGRID) [PMID 31536960].
COX6B1 interacts with DIABLO (BioGRID) [PMID 32877691]; DYM (BioGRID) [PMID 33961781]; DYRK2 (IntAct/BioGRID) [PMID 32707033]; ESR1 (IntAct/BioGRID) [PMID 31527615]; FFAR1 (BioGRID) [PMID 33961781]; GRN (BioGRID) [PMID 26186194, 33961781]; H3-7 (IntAct/BioGRID) [PMID 28514442, 33961781]; HTRA4 (IntAct/BioGRID) [PMID 31470122]; HTT (IntAct) [PMID 17500595]; KLF16 (IntAct/BioGRID) [PMID 35140242]; KLF8 (IntAct/BioGRID) [PMID 35140242]; LRRC59 (BioGRID) [PMID 31536960]; MAPT (IntAct) [PMID 35063084]; MT-CO2 (IntAct) [PMID 19688755, 23260140]; MT-CO3 (IntAct) [PMID 23260140]; MYC (BioGRID) [PMID 35013218]; MYCN (BioGRID) [PMID 35013218]; NDUFA10 (BioGRID) [PMID 27499296]; NDUFA4 (IntAct) [PMID 23260140]; NDUFA6 (BioGRID) [PMID 27499296]; NDUFA7 (BioGRID) [PMID 27499296]; NDUFA9 (BioGRID) [PMID 27499296]; NDUFC2 (BioGRID) [PMID 27499296]; NDUFS1 (BioGRID) [PMID 27499296]; NDUFS4 (BioGRID) [PMID 27499296].
COX6B1 interacts with NDUFS6 (BioGRID) [PMID 27499296]; NDUFV1 (BioGRID) [PMID 27499296]; NELFCD (BioGRID) [PMID 17353931]; OPA1 (BioGRID) [PMID 32877691]; P4HA1 (BioGRID) [PMID 31536960]; PARL (IntAct/BioGRID) [PMID 31617661]; PHB2 (BioGRID) [PMID 34079125]; PLGRKT (IntAct/BioGRID) [PMID 29568061]; PNKD (IntAct) [PMID 23260140]; POLR2G (IntAct/BioGRID) [PMID 26496610]; PRDX1 (BioGRID) [PMID 31536960]; PRKD1 (IntAct/BioGRID) [PMID 31980649]; PRNP (IntAct/BioGRID) [PMID 29791485]; RAB5C (IntAct/BioGRID) [PMID 26496610]; RIGI (BioGRID) [PMID 32513696]; RMND1 (BioGRID) [PMID 32877691]; S100B (BioGRID) [PMID 33961781]; SCO1 (IntAct/BioGRID) [PMID 23260140, 29568061]; SFXN1 (IntAct/BioGRID) [PMID 29568061, 34079125]; SLC25A12 (BioGRID) [PMID 32877691]; SLC25A13 (IntAct) [PMID 23260140]; SLC25A51 (BioGRID) [PMID 32877691]; SNAP29 (BioGRID) [PMID 27499296]; SRC (IntAct/BioGRID) [PMID 28514442]; STUM (BioGRID) [PMID 33961781].
COX6B1 interacts with SUOX (IntAct/BioGRID) [PMID 28514442]; SURF1 (BioGRID) [PMID 32877691]; SYS1 (BioGRID) [PMID 33961781]; TIMMDC1 (IntAct/BioGRID) [PMID 24344204]; TMEM132A (IntAct/BioGRID) [PMID 26496610]; TMEM192 (BioGRID) [PMID 33545068]; TMEM220 (IntAct/BioGRID) [PMID 28514442, 33961781]; TNIP2 (BioGRID) [PMID 27609421]; TRAP1 (BioGRID) [PMID 26344197]; UQCR10 (BioGRID) [PMID 33961781]; UQCRB (IntAct/BioGRID) [PMID 26186194, 27499296, 28514442]; UQCRC2 (BioGRID) [PMID 33961781]; UQCRFS1 (BioGRID) [PMID 26344197, 27499296]; UQCRQ (IntAct/BioGRID) [PMID 28514442, 33961781]; VAMP4 (IntAct/BioGRID) [PMID 28514442, 33961781]; VAPA (IntAct/BioGRID) [PMID 26496610]; VPS26A (IntAct/BioGRID) [PMID 26496610]; XRCC5 (IntAct/BioGRID) [PMID 26496610]; YEATS4 (IntAct/BioGRID) [PMID 26496610]; YIPF5 (IntAct/BioGRID) [PMID 26496610]; ZRANB1 (BioGRID) [PMID 35944360].
COX6B1 is affected by copper cation (IntAct) [PMID 14681455, 30030361, 30030519]; heme (IntAct) [PMID 14681455, 30030361, 30030519].
COX6B1 is in a complex with COX4I1 (IntAct) [PMID 14681455, 30030361, 30030519]; COX5A (IntAct) [PMID 14681455, 30030361, 30030519]; COX5B (IntAct) [PMID 14681455, 30030361, 30030519]; COX6A1 (IntAct) [PMID 14681455, 30030361, 30030519]; COX6C (IntAct) [PMID 14681455, 30030361, 30030519]; COX7A2 (IntAct) [PMID 14681455, 30030361, 30030519]; COX7B (IntAct) [PMID 14681455, 30030361, 30030519]; COX7C (IntAct) [PMID 14681455, 30030361, 30030519]; COX8A (IntAct) [PMID 14681455, 30030361, 30030519]; MT-CO1 (IntAct) [PMID 14681455, 30030361, 30030519]; MT-CO2 (IntAct) [PMID 14681455, 30030361, 30030519]; MT-CO3 (IntAct) [PMID 14681455, 30030361, 30030519]; NDUFA4 (IntAct) [PMID 14681455, 30030361, 30030519].